Organism: Gallus gallus
Source: Gene Ontology annotations
Aspect: biological process
Evidence codes: IBA biological aspect of ancestor

Genes annotated directly (3):
- NCAPH2 (non-SMC condensin II complex subunit H2): involved in, IBA
- NCAPD2 (non-SMC condensin I complex subunit D2): involved in, IBA
- NCAPD3 (non-SMC condensin II complex subunit D3): involved in, IBA

GO term: meiotic chromosome condensation
Compaction of chromatin structure prior to meiosis in eukaryotic cells.
Identifier: GO:0010032
Synonyms: chromosome condensation involved in meiotic cell cycle
Parent terms: is a chromosome condensation; is a chromosome organization involved in meiotic cell cycle
